Carcinoma, Lewis Lung
Rattus norvegicus, Rat Genome Database disease ontology annotations

A carcinoma discovered by Dr. Margaret R. Lewis of the Wistar Institute in 1951. This tumor originated spontaneously as a carcinoma of the lung of a C57BL mouse. The tumor does not appear to be grossly hemorrhagic and the majority of the tumor tissue is a semifirm homogeneous mass. (From Cancer Chemother Rep 2 1972 Nov;(3)1:325) It is also called 3LL and LLC and is used as a transplantable malignancy.

Identifier: DOID:9003690
Parent terms: is a carcinoma; is a Experimental Neoplasms
Evidence codes: ISO sequence orthology

Genes annotated directly (11):
- C3 (complement C3): treatment, ISO PMID:16947020
- Coq7 (coenzyme Q7, hydroxylase): susceptibility, ISO PMID:23166727
- Csf1r (colony stimulating factor 1 receptor): ameliorates, ISO PMID:20008303
- Il18 (interleukin 18): treatment, ISO PMID:16767432
- Il2 (interleukin 2): treatment, ISO PMID:9399664
- Irak3 (interleukin-1 receptor-associated kinase 3): ISO PMID:21278795
- Jam3 (junctional adhesion molecule 3): ISO PMID:15994945
- Lect2 (leukocyte cell-derived chemotaxin 2): ISO from CTD PMID:30453282
- Mapk14 (mitogen activated protein kinase 14): ameliorates, ISO PMID:29907597
- Myd88 (MYD88, innate immune signal transduction adaptor): treatment, ISO PMID:26111447
- Txnrd1 (thioredoxin reductase 1): ISO from CTD PMID:16565519
